sterol binding (GO:0032934)
Mus musculus, miEAA, GO Annotations indirect mature

microRNAs (14):
mmu-miR-129-5p mmu-miR-136-5p mmu-miR-17-5p mmu-miR-3108-5p mmu-miR-324-3p mmu-miR-340-5p mmu-miR-344d-3p mmu-miR-344e-3p mmu-miR-369-3p mmu-miR-374b-5p mmu-miR-410-3p mmu-miR-669f-3p mmu-miR-694 mmu-miR-7b-5p
